Disease: galactosemia
Species: Saccharomyces cerevisiae S288C
Database: Alliance of Genome Resources disease annotations
Description: A carbohydrate metabolic disorder that involves a defect in galactose metabolism resulting in toxic levels of galactose 1-phosphate in various tissues.
Identifier: DOID:9870
Synonyms: DEFICIENCY OF UDPGLUCOSE-HEXOSE-1-PHOSPHATE URIDYLYLTRANSFERASE; galactosaemia; galactose intolerance; galactosemias; UDPGlucose Hexose 1 Phosphate Uridylyltransferase Deficiency; UTP Hexose 1 Phosphate Uridylyltransferase Deficiency
Parent terms: is a carbohydrate metabolic disorder; is a Metabolic Brain Diseases, Inborn
Child terms with annotated genes: galactosemia 4 (2); galactose epimerase deficiency (1); classic galactosemia (1)
Evidence codes: IEA electronic annotation; IMP mutant phenotype; ISS sequence or structural similarity

Associated genes (5):
- ARA1 (D-arabinose 1-dehydrogenase (NAD(P)(+)) ARA1): marker via orthology, IEA based on Akr1b1 (Rno)
- GAL10 (bifunctional UDP-glucose 4-epimerase/aldose 1-epimerase): implicated, ISS based on GALE (Hsa) PMID:18188677; ISS based on GALE (Hsa) PMID:22613355 | implicated via orthology, IEA based on Gale (Dme), gale-1 (Cel)
- GAL7 (UDP-glucose:hexose-1-phosphate uridylyltransferase): implicated via orthology, IEA based on Galt (Dme), Galt (Mmu) | implicated, IMP PMID:24077966; IMP PMID:28213126; IMP PMID:38986816; 5 more
- GCY1 (glycerol 2-dehydrogenase (NADP(+)) GCY1): marker via orthology, IEA based on Akr1b1 (Rno)
- YPR1 (trifunctional aldehyde reductase/carbonyl reductase (NADPH)/glucose 1-dehydrogenase (NADP(+)) YPR1): marker via orthology, IEA based on Akr1b1 (Rno)

Further genes annotated to more specific terms (2):
YHR210C, YNR071C
